social behavior
Mus musculus, Gene Ontology annotations

Behavior directed towards society, or taking place between members of the same species. Occurs predominantly, or only, in individuals that are part of a group.

Identifier: GO:0035176
Synonyms: social behaviour
Parent terms: is a behavior; is a biological process involved in intraspecies interaction between organisms
Aspect: biological process
Evidence codes: IDA direct assay; IEA electronic annotation; IMP mutant phenotype; ISO sequence orthology; ISS sequence or structural similarity; TAS traceable author statement

Genes annotated directly (65):
- Septin5 (septin 5): involved in, IMP PMID:19240081; IMP PMID:22589251
- Pianp (PILR alpha associated neural protein): acts upstream of or within, IMP PMID:31511635
- Cln8 (CLN8 transmembrane ER and ERGIC protein): acts upstream of or within, IMP PMID:12020865
- Cic (capicua transcriptional repressor): involved in, IMP PMID:28288114
- Cx3cr1 (C-X3-C motif chemokine receptor 1): involved in, IMP (occurs in infant stage; occurs in adult organism) PMID:24487234
- Oxtr (oxytocin receptor): involved in, IMP PMID:16249339; IDA PMID:38267576; ISO; IEA
- Caps2 (calcyphosphine 2): acts upstream of or within, IMP PMID:19238500
- Pten (phosphatase and tensin homolog): involved in, IMP PMID:16675393; IMP PMID:19208814
- Dlg4 (discs large MAGUK scaffold protein 4): involved in, IMP PMID:20952458
- Nlgn3 (neuroligin 3): acts upstream of or within, IMP PMID:17823315 | involved in, IMP PMID:21808020; ISO
- Mecp2 (methyl CpG binding protein 2): acts upstream of or within, IMP PMID:16199017; IMP PMID:17021187; IMP PMID:18321864 | involved in, ISO; IEA
- Gnb1l (guanine nucleotide binding protein (G protein), beta polypeptide 1-like): acts upstream of or within, IMP PMID:16684884
- Bbs4 (Bardet-Biedl syndrome 4): acts upstream of or within, IMP PMID:16794820
- Htt (huntingtin): acts upstream of or within, IMP PMID:10196365
- Dvl1 (dishevelled segment polarity protein 1): acts upstream of or within, IMP PMID:14960015; IMP PMID:9298901
- Garem2 (GRB2 associated regulator of MAPK1 subtype 2): acts upstream of or within, IMP PMID:31718706
- Kcnq1 (potassium voltage-gated channel, subfamily Q, member 1): involved in, IMP PMID:15498462
- Brinp1 (bone morphogenic protein/retinoic acid inducible neural specific 1): acts upstream of or within, IMP PMID:24528488; IMP PMID:27042284
- Nfix (nuclear factor I/X): acts upstream of or within, IMP PMID:30503862
- Shank2 (SH3 and multiple ankyrin repeat domains 2): involved in, IMP PMID:22699620; ISO; IEA
- Shank1 (SH3 and multiple ankyrin repeat domains 1): involved in, IMP PMID:21695253; IEA; ISO
- Kalrn (kalirin, RhoGEF kinase): acts upstream of or within, IMP PMID:19625617
- Efr3b (EFR3 homolog B): acts upstream of or within, IDA PMID:38190534; IMP PMID:38190534
- Rptor (regulatory associated protein of MTOR, complex 1): involved in, IMP PMID:33495318
- Ccdc28b (coiled coil domain containing 28B): acts upstream of or within, IMP PMID:35653384
- Ptchd1 (patched domain containing 1): involved in, IMP PMID:27007844
- Chd8 (chromodomain helicase DNA binding protein 8): acts upstream of or within, IMP PMID:27602517
- Ulk4 (unc-51-like kinase 4): acts upstream of or within, IMP PMID:29391390
- Kcnq2 (potassium voltage-gated channel, subfamily Q, member 2): acts upstream of or within, IMP PMID:31283873
- Atp1a3 (ATPase, Na+/K+ transporting, alpha 3 polypeptide): acts upstream of or within, IMP PMID:26501181
- Tbx1 (T-box 1): acts upstream of or within, IMP PMID:16684884
- Grpr (gastrin releasing peptide receptor): involved in, IMP PMID:28280205; ISO; IEA
- Gad1 (glutamate decarboxylase 1): acts upstream of or within, IMP PMID:24952328 | involved in, ISO
- Mapk8ip2 (mitogen-activated protein kinase 8 interacting protein 2): involved in, IMP PMID:21048139
- Grin1 (glutamate receptor, ionotropic, NMDA1 (zeta 1)): acts upstream of or within, IMP PMID:10481908
- Pcm1 (pericentriolar material 1): acts upstream of or within, IMP PMID:25697395
- Trem2 (triggering receptor expressed on myeloid cells 2): acts upstream of positive effect, IMP PMID:29752066; ISO | involved in, IEA
- Mkks (McKusick-Kaufman syndrome): acts upstream of or within, IMP PMID:15772095
- Nlgn4l (neuroligin 4-like): acts upstream of or within, IMP PMID:18227507 | involved in, IMP PMID:18227507
- En1 (engrailed 1): involved in, IMP PMID:17267560
- Nlgn2 (neuroligin 2): involved in, ISS; ISO; IEA
- Chrnb2 (cholinergic receptor nicotinic beta 2 subunit): acts upstream of or within, IMP PMID:12876201
- Cntnap2 (contactin associated protein-like 2): involved in, IMP PMID:26273832; IMP PMID:28184409; IMP PMID:28768803; IMP PMID:30816216; 6 more
- Grid1 (glutamate receptor, ionotropic, delta 1): involved in, IMP PMID:22412961
- Gabrb3 (GABRB3, gamma-aminobutyric acid type A receptor subunit beta 3): acts upstream of or within, IMP PMID:17983671; IMP PMID:26627235; IMP PMID:27293187
- Gng8 (guanine nucleotide binding protein (G protein), gamma 8): acts upstream of or within, IMP PMID:23836683
- Cntnap3 (contactin associated protein-like 3): acts upstream of or within, IMP PMID:31150793
- Ankrd11 (ankyrin repeat domain 11): acts upstream of or within, IMP PMID:25556659
- Brinp3 (bone morphogenetic protein/retinoic acid inducible neural specific 3): acts upstream of or within, IMP PMID:27826231
- Npas4 (neuronal PAS domain protein 4): involved in, IMP PMID:23029555
- Atxn1 (ataxin 1): involved in, IMP PMID:28288114
- Taar5 (trace amine-associated receptor 5): involved in, TAS PMID:23177478
- Mdga2 (MAM domain containing glycosylphosphatidylinositol anchor 2): acts upstream of or within, IMP PMID:40168357
- Atxn1l (ataxin 1-like): involved in, IMP PMID:28288114
- Dscam (DS cell adhesion molecule): acts upstream of or within, IMP PMID:34848499
- Ext1 (exostosin glycosyltransferase 1): acts upstream of or within, IMP (part of behavior) PMID:22411800
- Shank3 (SH3 and multiple ankyrin repeat domains 3): acts upstream of or within, IMP PMID:21558424 | involved in, IMP PMID:21167025; IMP PMID:21423165; IMP PMID:21558424; IMP PMID:31853066; 2 more
- Fmr1 (fragile X messenger ribonucleoprotein 1): involved in, IMP PMID:31853066
- Eif4ebp2 (eukaryotic translation initiation factor 4E binding protein 2): involved in, IMP PMID:17029989; IMP PMID:20347422; IMP PMID:23172145
- Crh (corticotropin releasing hormone): involved in, IDA PMID:37669667
- Vps13a (vacuolar protein sorting 13A): acts upstream of or within, IMP PMID:15686477
- Vps13b (vacuolar protein sorting 13B): acts upstream of or within, IMP PMID:37573958
- Nr2e1 (nuclear receptor subfamily 2, group E, member 1): acts upstream of or within, IMP PMID:11997145
- Negr1 (neuronal growth regulator 1): acts upstream of or within, IMP PMID:30932003
- Grp (gastrin releasing peptide): involved in, IMP PMID:28280205

Genes annotated directly: involved in, ISO (8):
- Drd1 (dopamine receptor D1)
- Il1b (interleukin 1 beta)
- Mtor (mechanistic target of rapamycin kinase)
- Nrxn1 (neurexin I)
- Nrxn2 (neurexin II)
- Nrxn3 (neurexin III)
- Oprm1 (opioid receptor, mu 1)
- Tsc2 (TSC complex subunit 2)

Genes annotated directly: involved in, ISO; IEA (4):
Ucn Oxt Avpr1a Avp
